microRNA set: positive regulation of protein kinase A signaling (GO:0010739)
Species: Homo sapiens
Database: miEAA, GO Annotations indirect mature

microRNAs (97):
- hsa-miR-548c-3p
- hsa-miR-379-3p
- hsa-miR-1273h-5p
- hsa-miR-411-3p
- hsa-miR-335-5p
- hsa-miR-432-5p
- hsa-miR-3165
- hsa-miR-10a-5p
- hsa-miR-216a-3p
- hsa-miR-3662
- hsa-miR-520a-5p
- hsa-miR-605-3p
- hsa-miR-625-5p
- hsa-miR-6799-5p
- hsa-miR-1185-2-3p
- hsa-miR-4760-3p
- hsa-miR-451a
- hsa-miR-128-3p
- hsa-miR-4668-3p
- hsa-miR-214-5p
- hsa-miR-4763-3p
- hsa-miR-340-5p
- hsa-miR-2467-3p
- hsa-miR-4735-5p
- hsa-miR-4719
- hsa-miR-376a-3p
- hsa-miR-30c-2-3p
- hsa-miR-363-5p
- hsa-miR-30b-3p
- hsa-miR-27a-3p
- hsa-miR-3689a-3p
- hsa-miR-1290
- hsa-miR-30c-1-3p
- hsa-miR-380-3p
- hsa-miR-6745
- hsa-miR-6721-5p
- hsa-miR-6883-5p
- hsa-miR-27b-3p
- hsa-miR-6853-5p
- hsa-miR-6514-3p
- hsa-miR-320a-3p
- hsa-miR-887-5p
- hsa-miR-6785-5p
- hsa-miR-296-3p
- hsa-miR-3667-5p
- hsa-miR-4493
- hsa-miR-4728-5p
- hsa-miR-3163
- hsa-miR-769-5p
- hsa-miR-4688
- hsa-miR-4307
- hsa-miR-3913-5p
- hsa-miR-744-5p
- hsa-miR-450a-1-3p
- hsa-miR-4257
- hsa-miR-3689b-3p
- hsa-miR-33a-3p
- hsa-miR-885-3p
- hsa-miR-8063
- hsa-miR-5004-3p
- hsa-miR-7854-3p
- hsa-miR-6743-5p
- hsa-miR-6513-5p
- hsa-miR-383-3p
- hsa-miR-423-5p
- hsa-miR-1228-5p
- hsa-miR-6779-5p
- hsa-miR-149-3p
- hsa-miR-3681-3p
- hsa-miR-876-5p
- hsa-miR-3122
- hsa-miR-4495
- hsa-miR-103a-3p
- hsa-miR-98-5p
- hsa-miR-101-3p
- hsa-miR-26b-5p
- hsa-miR-6788-5p
- hsa-miR-146a-5p
- hsa-miR-6780a-5p
- hsa-miR-3184-5p
- hsa-miR-1185-1-3p
- hsa-miR-3646
- hsa-miR-1207-5p
- hsa-miR-3714
- hsa-miR-6126
- hsa-miR-29a-3p
- hsa-miR-4698
- hsa-miR-1910-3p
- hsa-miR-6811-3p
- hsa-miR-525-5p
- hsa-miR-513a-5p
- hsa-miR-6511a-5p
- hsa-miR-4424
- hsa-miR-486-3p
- hsa-miR-7106-5p
- hsa-miR-3167
- hsa-miR-3689c
